# galactokinase activity

Organism: Schizosaccharomyces pombe
Source: Gene Ontology annotations
Aspect: molecular function
Evidence codes: IBA biological aspect of ancestor; IEA electronic annotation; ISS sequence or structural similarity

Catalysis of the reaction: D-galactose + ATP = alpha-D-galactose 1-phosphate + ADP + 2 H+.

Genes annotated directly (1):
- gal1 (galactokinase Gal1): enables, IEA; ISS; IBA

Identifier: GO:0004335
Parent terms: is a phosphotransferase activity, alcohol group as acceptor; is a carbohydrate kinase activity
